mitotic nuclear membrane reassembly
Danio rerio, Gene Ontology annotations

The mitotic cell cycle process involving ESCRTIII that results in reformation of the nuclear envelope after mitotic nuclear division. In organisms undergoing closed mitosis this involves resealing or 'repair' of the nuclear envelope in the nuclear bridge.

Identifier: GO:0007084
Parent terms: is a nuclear membrane reassembly; is a mitotic nuclear membrane organization
Child terms with annotated genes: karyomere membrane fusion (1)
Aspect: biological process
Evidence codes: IDA direct assay; ISS sequence or structural similarity

Genes annotated directly (3):
- banf1 (barrier to autointegration nuclear assembly factor 1): involved in, ISS
- reep3b (receptor accessory protein 3b): involved in, ISS
- tmpoa (thymopoietin a): acts upstream of or within, IDA PMID:12734396

Further genes annotated to more specific terms (1):
bmb
